Organism: Homo sapiens
Source: ChEA3 tissue library, endocrine glands
Content: genes co-expressed with the factor in samples of this tissue

Co-expressed genes (300):
RPL7L1P9 LGALS9B RP11-466C23.5 GLULP3 RBMXL2 MTND6P7 SYF2P2 RP11-501C14.7 RP11-439E19.6 FGL1 ZNF479 SIGLEC29P RP1-121G13.3 UBE2V2P2 KRTAP4-11 WBP1LP7 PRELID3BP3 CD200R1L WDR45BP1 MIA-RAB4B CD200R1 BANF1P4 HPGDS RP11-82O19.2 RP11-136I14.3
HSPE1P27 RP11-1195F20.7 SPIC GABRA6 AC015688.3 AC069154.4 TMIGD3 PIP5K1P2 RP11-139K1.2 HMGB3P23 HESX1 MTND1P11 CTD-2311A18.1 SEPTIN7P5 RP4-595K12.2 DCLRE1CP1 AC005017.2 PPATP1 CTD-2370N5.3 RP11-814E24.3 TKTL1 ZRSR2P1 GPBAR1 RP11-364P2.2 RPL31P12
CXCR2P1 AL031601.4 RP11-534I8.1 MTCO1P17 RP3-497J21.1 RP11-40B20.1 PRSS46P OR10AE1P P2RY10BP RP11-467H10.1 SNX19P1 CTD-2139B15.1 RPL35P6 OR2T2 SIGLEC14 DUTP8 OR2AF1P ADGRE4P RARS1P1 RP4-717M23.2 HK3 RP11-545M17.3 RP5-1009N12.1 GPR84 RP11-444J21.2
FCGR3A GSTP1P1 COX7CP1 ODF1 CT45A7 NTAN1P2 SUPT20HL2 FEZ1 NPM1P17 EBI3 FOLR2 PROZ VN1R71P GNGT2 RP11-157J24.1 RPSAP2 HNRNPA1P31 ZDHHC11 GLRA2 RP11-458I7.1 ETV7 RP11-274B18.3 RPSAP60 KRTAP4-7 SIGLEC12
AC074141.1 SIGLEC9 DOK2 C22orf42 RPL36AP10 TASL RP11-1319K7.1 RP11-195E2.2 CIR1P2 RPL21P44 CTD-2537I9.19 RPL7P16 SNRPCP4 HNRNPA3P4 AVP IRF8 HNMT UBE2Q2P6 PP2D1 GAGE12E PWP2 PHB1P19 OXT RP11-415D17.1 GIMAP1
CEACAM4 DSTNP4 KRT18P26 OR4B2P AC104306.4 AC083863.5 RP11-643N23.1 RP1-276J11.3 OR10AA1P NACAP6 TMEM14DP OR52S1P RNFT1P3 RP11-1315F8.2 RP11-1081L13.3 KRT8P41 OR6C6 RP4-630J13.1 APBB1IP AC135999.2 DAB2 RP1-152L7.9 JKAMPP1 CTD-2335O3.2 TMF1P1
HAUS1P3 CMKLR1 RTP1 NRBF2P3 AC002056.3 ARHGAP25 RUBCNL LILRA2 CYP2A6 RNASE1 ARL2BPP4 CRYBB1 RP3-419C19.2 VDAC1P10 OR5M11 RP11-547L9.1 ZNF679 NUDT16L2P MTND2P20 CDCA4P2 ABCA11P CTB-25J19.1 RAB40AL CT45A10 SLC15A5
RP11-107P7.6 KRT8P48 DNAJA1P4 OR10W1 PSMA3P1 MTND4P21 LIPT1P1 RP11-175P19.2 RP11-642D6.1 RBM22P13 OR5K2 RP11-215D10.1 PHB1P7 RP11-759A9.2 RPL35AP3 AC006028.11 RP11-507K13.4 TBX19 RP11-1217F2.22 RPS12P2 HPRT1 SNHG28 ST6GALNAC4P1 ITSN1 CYP2T1P
CTSL3P RP11-312A15.3 LAGE3P1 LINC00265-2P OFCC1 MROH9 HSF2BP RP11-81M19.1 CEACAM21 PRTFDC1 FANCL AP000705.8 RP11-139E19.2 CTD-2313J17.3 C1orf162 AC092568.1 CTA-246H3.11 HAVCR2 CCSAP MTND5P15 PRPS1L1 WI2-89927D4.1 C1QL3 CTD-2014B16.1 NPM1P13
RP11-166J5.1 PRSS41 GAPDHP36 MAPK6P4 TCAIM RP11-392A14.9 JAML CD5L NPL KRT18P3 MRPL9P1 NPM1P36 GPR34 RP11-754I20.3 IGSF21 CEBPE FABP5P3 KRT8P25 ZCCHC8 PGGT1BP1 SDAD1P2 RNF130 CH17-13I23.1 SRD5A3P1 OASL
HMOX1 POU3F2 RP11-1348G14.7 GAB3 RP11-188C12.2 LILRB2 NME9 DEF6 WASF4P SH3GL1P3 TMSB4XP2 TAS2R31 ITIH6 RPL7P45 HRH2 GKN2 CTD-3018O17.6 CARD17P HMGB1P3 VIM2P MMD HOXA1 VNN1 RP11-382A20.1 GAB4
NPM1P2 SKP1P1 ACTG1P10 AC104131.1 IKBKE CREG1 TTC21A SEMG1 FES CARD9 GTF2H2C_2 RP11-410L14.1 CD300A CT47B1 RNF212B ATP5PDP4 CARD6 EIF4A2P3 RP11-3J10.7 AC118758.1 NCK1 IFNW1 KCNE1 ATP6V1G1P7 GLRX3P2

Transcription factor: RHOXF1 (Rhox homeobox family member 1)
